Organism: Rattus norvegicus
Source: miEAA, Published expressed tissue mature

microRNAs (282):
rno-miR-193a-3p, rno-miR-130a-3p, rno-miR-9a-3p, rno-miR-219a-2-3p, rno-miR-194-5p, rno-miR-224-5p, rno-miR-322-3p, rno-miR-380-3p, rno-miR-146a-5p, rno-miR-344a-3p, rno-miR-328a-5p, rno-miR-100-5p, rno-miR-148b-3p, rno-miR-190a-5p, rno-miR-494-3p, rno-miR-384-3p, rno-miR-505-3p, rno-miR-503-5p, rno-miR-191a-3p, rno-miR-541-5p, rno-miR-145-5p, rno-miR-29a-5p, rno-miR-10a-5p, rno-miR-199a-3p, rno-miR-99a-3p,
rno-miR-7a-1-3p, rno-miR-29b-3p, rno-miR-365-3p, rno-miR-185-5p, rno-miR-214-3p, rno-miR-350, rno-miR-192-5p, rno-miR-702-3p, rno-miR-203a-3p, rno-miR-219a-5p, rno-miR-410-3p, rno-miR-195-5p, rno-miR-340-3p, rno-miR-30e-5p, rno-miR-9a-5p, rno-miR-532-3p, rno-miR-142-3p, rno-miR-136-3p, rno-miR-451-5p, rno-miR-151-5p, rno-miR-124-3p, rno-miR-181a-5p, rno-miR-154-5p, rno-miR-323-3p, rno-miR-129-5p,
rno-miR-331-3p, rno-miR-30c-2-3p, rno-miR-337-3p, rno-miR-96-5p, rno-let-7c-5p, rno-miR-340-5p, rno-miR-15b-3p, rno-miR-26b-5p, rno-miR-347, rno-miR-19a-3p, rno-miR-455-5p, rno-miR-133a-5p, rno-miR-338-3p, rno-miR-667-3p, rno-miR-135a-5p, rno-miR-101a-3p, rno-miR-301a-3p, rno-miR-369-5p, rno-miR-299a-5p, rno-miR-139-3p, rno-let-7e, rno-miR-146b-5p, rno-miR-3573-3p, rno-miR-1-3p, rno-miR-378a-5p,
rno-miR-150-3p, rno-miR-199a-5p, rno-miR-28-5p, rno-miR-17-5p, rno-miR-153-3p, rno-miR-384-5p, rno-miR-154-3p, rno-miR-200c-3p, rno-miR-411-5p, rno-miR-150-5p, rno-miR-181d-5p, rno-miR-23b-3p, rno-miR-381-3p, rno-miR-133b-3p, rno-miR-329-3p, rno-miR-582-5p, rno-miR-598-3p, rno-miR-30a-5p, rno-miR-136-5p, rno-miR-652-3p, rno-miR-652-5p, rno-miR-338-5p, rno-miR-320-3p, rno-miR-29a-3p, rno-miR-139-5p,
rno-miR-466b-5p, rno-miR-495, rno-let-7a-5p, rno-miR-484, rno-miR-125a-5p, rno-miR-221-3p, rno-miR-483-5p, rno-miR-129-2-3p, rno-miR-140-3p, rno-miR-325-5p, rno-miR-25-3p, rno-miR-202-3p, rno-miR-352, rno-miR-204-3p, rno-miR-132-3p, rno-miR-27b-3p, rno-miR-33-5p, rno-miR-664-3p, rno-miR-376b-3p, rno-miR-20b-5p, rno-miR-330-3p, rno-miR-3584-5p, rno-miR-421-3p, rno-miR-1-5p, rno-let-7a-1-3p,
rno-miR-125b-5p, rno-miR-93-5p, rno-miR-30e-3p, rno-miR-138-5p, rno-miR-106b-5p, rno-miR-1224, rno-miR-370-3p, rno-miR-29c-3p, rno-miR-296-5p, rno-miR-99a-5p, rno-miR-382-3p, rno-miR-3544, rno-miR-151-3p, rno-miR-186-5p, rno-miR-324-5p, rno-miR-92b-3p, rno-miR-140-5p, rno-miR-34b-5p, rno-miR-103-3p, rno-miR-455-3p, rno-miR-127-5p, rno-miR-7a-5p, rno-miR-98-5p, rno-miR-411-3p, rno-miR-496-3p,
rno-miR-30c-1-3p, rno-miR-26a-5p, rno-miR-500-3p, rno-miR-107-3p, rno-miR-322-5p, rno-miR-1249, rno-miR-204-5p, rno-miR-137-3p, rno-miR-211-5p, rno-miR-551b-3p, rno-miR-143-3p, rno-miR-362-3p, rno-let-7b-3p, rno-miR-127-3p, rno-miR-423-5p, rno-miR-466b-3p, rno-miR-30b-3p, rno-let-7b, rno-miR-539-5p, rno-miR-125a-3p, rno-miR-31a-5p, rno-miR-22-3p, rno-miR-99b-5p, rno-miR-212-3p, rno-miR-409a-5p,
rno-miR-22-5p, rno-miR-511-3p, rno-miR-27a-3p, rno-miR-672-5p, rno-miR-341, rno-miR-324-3p, rno-let-7d, rno-miR-30a-3p, rno-miR-542-5p, rno-miR-483-3p, rno-miR-327, rno-miR-30d-5p, rno-miR-34a-5p, rno-miR-10b-5p, rno-miR-92a-3p, rno-miR-409a-3p, rno-miR-337-5p, rno-miR-434-3p, rno-miR-328a-3p, rno-miR-206-3p, rno-miR-376c-3p, rno-miR-298-5p, rno-miR-3085, rno-miR-24-2-5p, rno-miR-34c-5p,
rno-miR-2985, rno-miR-7b, rno-miR-674-5p, rno-miR-378a-3p, rno-miR-222-3p, rno-miR-300-3p, rno-miR-497-5p, rno-miR-433-5p, rno-miR-379-5p, rno-miR-19b-3p, rno-miR-505-5p, rno-miR-20a-5p, rno-miR-326-3p, rno-miR-181b-5p, rno-miR-29c-5p, rno-miR-181a-1-3p, rno-miR-3549, rno-miR-16-5p, rno-miR-342-5p, rno-miR-450a-5p, rno-let-7d-3p, rno-miR-542-3p, rno-miR-335, rno-miR-3547, rno-miR-425-5p,
rno-miR-188-5p, rno-miR-211-3p, rno-miR-21-5p, rno-miR-133a-3p, rno-miR-135b-5p, rno-let-7f-5p, rno-miR-23a-3p, rno-miR-361-5p, rno-miR-466b-2-3p, rno-miR-331-5p, rno-miR-434-5p, rno-miR-376a-3p, rno-miR-342-3p, rno-miR-433-3p, rno-miR-1188-3p, rno-miR-300-5p, rno-miR-488-3p, rno-miR-374-5p, rno-miR-325-3p, rno-miR-218a-5p, rno-miR-15b-5p, rno-miR-487b-3p, rno-miR-142-5p, rno-miR-126a-5p, rno-miR-376b-5p,
rno-miR-152-3p, rno-miR-290, rno-miR-129-1-3p, rno-let-7c-1-3p, rno-miR-210-3p, rno-miR-3559-5p, rno-miR-30c-5p, rno-miR-3558-3p, rno-miR-3588, rno-miR-3593-3p, rno-miR-128-3p, rno-miR-872-5p, rno-miR-361-3p, rno-miR-181c-5p, rno-miR-1949, rno-miR-24-3p, rno-miR-18a-5p, rno-miR-223-3p, rno-miR-532-5p, rno-miR-126a-3p, rno-miR-30b-5p, rno-let-7i, rno-miR-674-3p, rno-miR-499-5p, rno-miR-345-5p,
rno-miR-383-5p, rno-miR-369-3p, rno-miR-543-3p, rno-miR-382-5p, rno-miR-101b-3p, rno-miR-379-3p, rno-miR-582-3p

microRNA set: Optic nerve
